# diterpenoid metabolic process

Organism: Homo sapiens
Source: miEAA, miRPathDB GO Biological process mature

microRNAs (4):
hsa-miR-143-3p, hsa-miR-155-5p, hsa-miR-219a-5p, hsa-miR-628-3p
